proteasome regulatory particle assembly
Nakaseomyces glabratus CBS 138, Gene Ontology annotations

The aggregation, arrangement and bonding together of a mature, active proteasome regulatory particle complex.

Identifier: GO:0070682
Synonyms: proteasome regulatory complex assembly
Parent terms: is a proteasome assembly
Aspect: biological process
Evidence codes: IEA electronic annotation

Genes annotated directly (1):
- CAGL0C03762g: acts upstream of or within, IEA
